enlarged nasal bone
Mus musculus, Mouse Genome Informatics, Mammalian Phenotype annotations of single-gene genotypes

increased size of either of two rectangular bone plates forming the bridge of the nose

Identifier: MP:0004474
Synonyms: increased nasal bone size
Parent terms: is a abnormal nasal bone morphology
Child terms with annotated genes: broad nasal bone (6)

Genes whose perturbation gives this phenotype (1):
- Nell1 (NEL-like 1): Nell1<l7R6-6R>/Nell1<l7R6-6R> PMID:16537572

Further genes annotated to more specific terms (6):
B3glct, Frem1, Lztr1, Psip1, Rai1, Ror2
